Organism: Drosophila melanogaster
Source: FlyBase phenotype annotations (phenotypic class, or the anatomical structure affected)

Genes whose perturbation gives this phenotype (1):
- mam (mastermind): mam<k1514> PMID:17220884

Phenotype: antennal lobe glomerulus VC2
Ventro-central glomerulus of the adult antennal lobe. It lies ventral to glomerulus VA6, and dorsolateral to glomerulus VA2.
Identifier: FBbt:00003946
Synonyms: antennal glomerulus VC2
Parent terms: is a adult olfactory antennal lobe glomerulus
